SUPT3H
Homo sapiens, Harmonizome dataset Pathway Commons Protein-Protein Interactions

suppressor of Ty 3 homolog (S. cerevisiae).  (NCBI Entrez Gene Database, 8464)

Link: http://www.ncbi.nlm.nih.gov/gene/8464
Set type: interacting protein
Association: protein-protein associations from low-throughput or high-throughput protein-protein interaction data
Measurement: association by data aggregation

Genes (60):
AASDHPPT, ATXN7, ATXN7L2, ATXN7L3, ATXN7L3B, BRCA1, CNOT1, CNOT10, DDB1, DDB2, DEDD, ENY2, H3C15, H3C2, HNF4A, KAT2A, KAT2B, KIF7, KLHL23, MAX, MED1, MED12, MED13, MED16, MED17,
MSH2, MYC, NRF1, POFUT2, PREPL, PYGO2, SAP130, SF3B3, SGF29, SIRT1, SND1, SUMO2, SUPT20H, SUPT7L, TADA1, TADA2A, TADA2B, TADA3, TAF1, TAF10, TAF12, TAF2, TAF4, TAF5, TAF5L,
TAF6, TAF6L, TAF7, TAF9, TBP, TCF3, TP53, TRRAP, USP22, USP27X
